Kinase: VRK3 (VRK serine/threonine kinase 3)
Species: Homo sapiens
Database: KEA3, Cheng.PPI library
Content: binding partners compiled by Cheng and colleagues

Interacting proteins (6):
CSNK2B DSG1 PLK1 RAN TSG101 TWF2
